G1/S transition of mitotic cell cycle
Homo sapiens, Harmonizome dataset GO Biological Process Annotations 2025

The mitotic cell cycle transition by which a cell in G1 commits to S phase. The process begins with the build up of G1 cyclin-dependent kinase (G1 CDK), resulting in the activation of transcription of G1 cyclins. The process ends with the positive feedback of the G1 cyclins on the G1 CDK which commits the cell to S phase, in which DNA replication is initiated. (Gene Ontology, GO_0000082)

Link: http://amigo.geneontology.org/amigo/term/GO:0000082
Set type: biological process
Association: gene-biological process associations from curated gene annotations
Measurement: association by literature curation

Genes (65):
ACVR1B, BCAT1, CACUL1, CAMK2A, CCNA1, CCNA2, CCNB1, CCNB2, CCNB3, CCND1, CCND2, CCND3, CCNE1, CCNE2, CCNF, CCNG1, CCNG2, CCNI, CCNI2, CCNJ, CCNJL, CCNO, CCNP, CDC25A, CDC34,
CDC7, CDK1, CDK2, CDK3, CDK4, CDK6, CDKN1B, CDKN3, CDPF1, CUL1, CUL2, CUL3, CUL4A, CUL4B, CUL5, DBF4, E2F3, EIF4E, EIF4EBP1, GPR132, GSPT1, HINFP, KHDRBS1, LATS1, LATS2,
MYC, PHF8, PIM2, PLK2, PLK3, POLE, PPP6C, RCC1, RPS6KB1, SPDYA, TRIM71, USP26, USP29, USP37, ZNF324
